# anterior lateral mesoderm

Organism: Danio rerio
Source: ZFIN single-gene phenotypes, by affected structure or process
Aspect: zebrafish anatomy

Genes whose perturbation gives this phenotype (8):
- adtrp1 (androgen dependent TFPI regulating protein 1): (hematopoietic cell decreased amount) WT + MO1-adtrp1 ZDB-PUB-170908-11
- npas4l (neuronal PAS domain protein 4 like): (morphology) npas4l<s5/s5> ZDB-PUB-080826-40
- osr1 (odd-skipped related transcription factor 1): (morphology) AB/TU + MO2-osr1 ZDB-PUB-080915-23
- ppp1r12a (protein phosphatase 1, regulatory subunit 12A): (spatial pattern) ppp1r12a<sq181/sq181> ZDB-PUB-191111-10
- rigi (RNA sensor RIG-I): (decreased distribution) AB + MO2-rigi ZDB-PUB-220520-14; (decreased distribution) rigi<zju303/zju303> (AB) ZDB-PUB-220520-14
- sbds (SBDS ribosome maturation factor): (neutrophil absent) WT + MO4-sbds ZDB-PUB-120809-10
- stag1a (STAG1 cohesin complex component a): (increased distribution) stag1a<nz204/nz204> (WIK) ZDB-PUB-201229-41; (spatial pattern) stag1a<nz204/nz204> (WIK) ZDB-PUB-201229-41
- stag2b (STAG2 cohesin complex component b): (decreased amount) stag2b<nz207/nz207> (WIK) ZDB-PUB-201229-41

Identifier: ZFA:0005039
Synonyms: ALM
Parent terms: is a anatomical entity; is a portion of tissue; part of lateral mesoderm
